Gene list: coenzyme biosynthetic process (GO:0009108)
Species: Caenorhabditis elegans
Database: WormEnrichr library GO Biological Process 2018
Set type: genes annotated to a Gene Ontology biological process

Genes (17):
cat-4, F57B9.1, lias-1, lin-46, mai-1, mai-2, moc-1, moc-3, moc-5, moc-6, ptps-1, qdpr-1, rfk-1, T05G5.5, tpk-1, Y106G6E.4, Y65B4A.8
